microRNA set: Ppp1r3d
Species: Mus musculus
Database: miEAA, miRTarBase mature

microRNAs (2):
- mmu-miR-874-3p
- mmu-miR-664-3p
